Disease: acromesomelic dysplasia 4
Species: Drosophila melanogaster
Database: Alliance of Genome Resources disease annotations
Description: An acromesomelic dysplasia that is characterized by disproportionate short stature due to mesomelic shortening of the limbs and that has material basis in homozygous mutation in the PRKG2 gene on chromosome 4q21.
Identifier: DOID:0081238
Synonyms: AMD4
Parent terms: is a autosomal recessive disease; is a acromesomelic dysplasia
Evidence codes: IEA electronic annotation

Associated genes (1):
- Pkg21D (Protein kinase, cGMP-dependent at 21D): implicated via orthology, IEA based on PRKG2 (Hsa)
